menopausal
Homo sapiens, Harmonizome dataset GeneRIF Biological Term Annotations

Set type: biological term
Association: gene-biological term associations from literature-supported statements describing functions of genes
Measurement: association by literature curation

Genes (65):
- MUC16 (mucin 16, cell surface associated)
- BRCA1 (BRCA1 DNA repair associated)
- ERBB2 (erb-b2 receptor tyrosine kinase 2)
- TLR4 (toll like receptor 4)
- BCL2 (BCL2 apoptosis regulator)
- BAX (BCL2 associated X, apoptosis regulator)
- STS (steroid sulfatase)
- ESR2 (estrogen receptor 2)
- BRCA2 (BRCA2 DNA repair associated)
- MTNR1B (melatonin receptor 1B)
- TNFRSF11B (TNF receptor superfamily member 11b)
- CLOCK (clock circadian regulator)
- CDH1 (cadherin 1)
- SOD2 (superoxide dismutase 2)
- PLCG2 (phospholipase C gamma 2)
- LEP (leptin)
- VDR (vitamin D receptor)
- IGF1R (insulin like growth factor 1 receptor)
- MTNR1A (melatonin receptor 1A)
- DPYD (dihydropyrimidine dehydrogenase)
- PTH (parathyroid hormone)
- CETP (cholesteryl ester transfer protein)
- CYP19A1 (cytochrome P450 family 19 subfamily A member 1)
- MMP2 (matrix metallopeptidase 2)
- CCL2 (C-C motif chemokine ligand 2)
- ESR1 (estrogen receptor 1)
- XPC (XPC complex subunit, DNA damage recognition and repair factor)
- APOB (apolipoprotein B)
- CYP1B1 (cytochrome P450 family 1 subfamily B member 1)
- GSTP1 (glutathione S-transferase pi 1)
- PTGS2 (prostaglandin-endoperoxide synthase 2)
- MMP9 (matrix metallopeptidase 9)
- APOE (apolipoprotein E)
- GSTT1 (glutathione S-transferase theta 1)
- IL1B (interleukin 1 beta)
- NQO1 (NAD(P)H quinone dehydrogenase 1)
- FSHB (follicle stimulating hormone subunit beta)
- PGR (progesterone receptor)
- FMR1 (fragile X messenger ribonucleoprotein 1)
- PPARG (peroxisome proliferator activated receptor gamma)
- TNFSF11 (TNF superfamily member 11)
- CXCR5 (C-X-C motif chemokine receptor 5)
- POMP (proteasome maturation protein)
- IGFBP3 (insulin like growth factor binding protein 3)
- NR5A2 (nuclear receptor subfamily 5 group A member 2)
- GNB3 (G protein subunit beta 3)
- AHRR (aryl hydrocarbon receptor repressor)
- C3 (complement C3)
- TYMS (thymidylate synthetase)
- UTS2 (urotensin 2)
- RBP4 (retinol binding protein 4)
- IGFALS (insulin like growth factor binding protein acid labile subunit)
- LPL (lipoprotein lipase)
- GSTM1 (glutathione S-transferase mu 1)
- CXCL8 (C-X-C motif chemokine ligand 8)
- INHBB (inhibin subunit beta B)
- IL1A (interleukin 1 alpha)
- CYP17A1 (cytochrome P450 family 17 subfamily A member 1)
- LIPC (lipase C, hepatic type)
- F7 (coagulation factor VII)
- AHR (aryl hydrocarbon receptor)
- BAK1 (BCL2 antagonist/killer 1)
- CD80 (CD80 molecule)
- XRCC1 (X-ray repair cross complementing 1)
- IGF1 (insulin like growth factor 1)
